Organism: Xenopus laevis
Source: Gene Ontology annotations
Aspect: molecular function
Evidence codes: IEA electronic annotation

Genes annotated directly (2):
- pgbd5.S (piggyBac transposable element derived 5 S homeolog): enables, IEA
- pgbd5.L (piggyBac transposable element derived 5 L homeolog): enables, IEA

GO term: transposase activity
Catalysis of the transposition of transposable elements or transposons. Transposases are involved in recombination required for transposition and are site-specific for the transposon/transposable element.
Identifier: GO:0004803
Parent terms: is a catalytic activity, acting on DNA
